# Congenital porphyria

Organism: Homo sapiens
Source: Enrichr library Rare Diseases GeneRIF Gene Lists
Set type: genes associated with a disease
Resource: https://www.ncbi.nlm.nih.gov/gene/about-generif

Genes (17):
- UROS (uroporphyrinogen III synthase)
- HFE (homeostatic iron regulator)
- FECH (ferrochelatase)
- CLPX (caseinolytic mitochondrial matrix peptidase chaperone subunit X)
- ICAM4 (intercellular adhesion molecule 4 (Landsteiner-Wiener blood group))
- HMBS (hydroxymethylbilane synthase)
- RHAG (Rh associated glycoprotein)
- GDF15 (growth differentiation factor 15)
- ALAS2 (5'-aminolevulinate synthase 2)
- HLA-A (major histocompatibility complex, class I, A)
- UROD (uroporphyrinogen decarboxylase)
- CPOX (coproporphyrinogen oxidase)
- GATA1 (GATA binding protein 1)
- PPOX (protoporphyrinogen oxidase)
- HLA-B (major histocompatibility complex, class I, B)
- ALAS1 (5'-aminolevulinate synthase 1)
- RHOD (ras homolog family member D)
